GO term: piRNA-mediated gene silencing by mRNA destabilization
Species: Caenorhabditis elegans
Database: Gene Ontology annotations
Description: A cytoplasmic post-transcriptional gene silencing pathway in which piRNAs direct the cleavage of target mRNAs. The target mRNA, often transcribed from a transposable element, is destabilized by the activity of a PIWI class endonuclease within the piRNA-induced silencing complex. This may also be accompanied by mRNA deadenylation and decapping.
Identifier: GO:0140991
Parent terms: is a regulatory ncRNA-mediated post-transcriptional gene silencing; is a mRNA destabilization
Aspect: biological process
Evidence codes: IEA electronic annotation

Genes annotated directly (1):
- prg-1 (Piwi-like protein 1): involved in, IEA
